# fibrous meningioma

Organism: Homo sapiens
Source: Harmonizome dataset DISEASES Text-mining Gene-Disease Association Evidence Scores
Set type: disease
Association: gene-disease associations from automated text-mining of biomedical literature
Measurement: association by text-mining

Genes (25):
- EGFL6 (EGF like domain multiple 6)
- CD34 (CD34 molecule)
- CTSH (cathepsin H)
- EZR (ezrin)
- NECTIN1 (nectin cell adhesion molecule 1)
- NF2 (NF2, moesin-ezrin-radixin like (MERLIN) tumor suppressor)
- RDX (radixin)
- MSN (moesin)
- B3GAT1 (beta-1,3-glucuronyltransferase 1)
- CLDN1 (claudin 1)
- TGFB3 (transforming growth factor beta 3)
- CSH1 (chorionic somatomammotropin hormone 1)
- CLDN7 (claudin 7)
- CSH2 (chorionic somatomammotropin hormone 2)
- PDGFRB (platelet derived growth factor receptor beta)
- LTA (lymphotoxin alpha)
- TGFB2 (transforming growth factor beta 2)
- CALB2 (calbindin 2)
- HBA1 (hemoglobin subunit alpha 1)
- HBA2 (hemoglobin subunit alpha 2)
- FGFR2 (fibroblast growth factor receptor 2)
- PROM1 (prominin 1)
- NPY (neuropeptide Y)
- GFAP (glial fibrillary acidic protein)
- WT1 (WT1 transcription factor)
